Organism: Mus musculus
Source: Enrichr library MGI Mammalian Phenotype 2017
Set type: genes associated with a phenotype

Genes (70):
- Arc (activity regulated cytoskeletal-associated protein)
- Scn11a (sodium channel, voltage-gated, type XI, alpha)
- Otof (otoferlin)
- Cadps (Ca2+-dependent secretion activator)
- Lrrtm4 (leucine rich repeat transmembrane neuronal 4)
- Shank2 (SH3 and multiple ankyrin repeat domains 2)
- Cdh8 (cadherin 8)
- Scn1a (sodium channel, voltage-gated, type I, alpha)
- Madd (MAP-kinase activating death domain)
- Dnm1 (dynamin 1)
- Pfn2 (profilin 2)
- Snap91 (synaptosomal-associated protein 91)
- Grin2b (glutamate receptor, ionotropic, NMDA2B (epsilon 2))
- Snca (synuclein, alpha)
- Tmem108 (transmembrane protein 108)
- Chrd (chordin)
- Cd44 (CD44 antigen)
- Nptn (neuroplastin)
- Grin1 (glutamate receptor, ionotropic, NMDA1 (zeta 1))
- Stx1b (syntaxin 1B)
- Snap25 (synaptosomal-associated protein 25)
- Ehmt1 (euchromatic histone methyltransferase 1)
- Cacna1b (calcium channel, voltage-dependent, N type, alpha 1B subunit)
- Pip5k1c (phosphatidylinositol-4-phosphate 5-kinase, type 1 gamma)
- Epha4 (Eph receptor A4)
- Syt2 (synaptotagmin II)
- Cacng2 (calcium channel, voltage-dependent, gamma subunit 2)
- Nedd4 (neural precursor cell expressed, developmentally down-regulated 4)
- Slc12a5 (solute carrier family 12, member 5)
- Slc29a1 (solute carrier family 29 (nucleoside transporters), member 1)
- Btbd9 (BTB domain containing 9)
- Rnf112 (ring finger protein 112)
- Dact1 (dishevelled-binding antagonist of beta-catenin 1)
- Eif4ebp2 (eukaryotic translation initiation factor 4E binding protein 2)
- Mapt (microtubule-associated protein tau)
- Slc17a7 (solute carrier family 17 (sodium-dependent inorganic phosphate cotransporter), member 7)
- Plppr4 (phospholipid phosphatase related 4)
- Arf4 (ARF GTPase 4)
- Homer1 (homer scaffolding protein 1)
- Syt1 (synaptotagmin I)
- Grin2c (glutamate receptor, ionotropic, NMDA2C (epsilon 3))
- Fgf22 (fibroblast growth factor 22)
- Nbea (neurobeachin)
- Fmr1 (fragile X messenger ribonucleoprotein 1)
- Sorbs2 (sorbin and SH3 domain containing 2)
- Nrxn3 (neurexin III)
- Nrn1 (neuritin 1)
- Lrfn4 (leucine rich repeat and fibronectin type III domain containing 4)
- Mapk8ip2 (mitogen-activated protein kinase 8 interacting protein 2)
- Mecp2 (methyl CpG binding protein 2)
- Clstn3 (calsyntenin 3)
- Shank3 (SH3 and multiple ankyrin repeat domains 3)
- Nlgn3 (neuroligin 3)
- Atad1 (ATPase family, AAA domain containing 1)
- Cacng8 (calcium channel, voltage-dependent, gamma subunit 8)
- Nrxn1 (neurexin I)
- Lgi1 (leucine-rich repeat LGI family, member 1)
- Nppc (natriuretic peptide type C)
- Fbxl20 (F-box and leucine-rich repeat protein 20)
- Syn2 (synapsin II)
- Lzts1 (leucine zipper, putative tumor suppressor 1)
- C1qa (complement component 1, q subcomponent, alpha polypeptide)
- Cplx1 (complexin 1)
- Grin2a (glutamate receptor, ionotropic, NMDA2A (epsilon 1))
- Pacsin1 (protein kinase C and casein kinase substrate in neurons 1)
- Ppp1r9a (protein phosphatase 1, regulatory subunit 9A)
- Caprin1 (cell cycle associated protein 1)
- Cyfip2 (cytoplasmic FMR1 interacting protein 2)
- Cacna1a (calcium channel, voltage-dependent, P/Q type, alpha 1A subunit)
- Prrt2 (proline-rich transmembrane protein 2)

Gene set: MP:0004753 abnormal miniature excitatory postsynaptic currents
